lysosome (GO:0005764)
Drosophila melanogaster, FlyEnrichr library GO Cellular Component 2018

Set type: genes annotated to a Gene Ontology cellular component

Genes (71):
Arl8 asrij bchs beta-Man betaGlu car cathD cd cer CG10474 CG12163 CG13442 CG15117 CG15399 CG15533 CG15534 CG1827 CG4025 CG4372 CG6337 CG6707 CG7523 ClC-b Cln3 comm
Ctns CtsB CtsK1 CtsK2 CtsL1 CtsL2 CtsL3 CtsL4 dor dsb Fuca Hgsnat HPS4 Iml1 Lamp1 Lamtor4 lqf Lrrk mio N ninaE Nup44A path Pex23 Ppt1
Ppt2 psidin Psn Rab32 Rab7 RagA-B RagC-D Sap-r Sk2 Spp SppL Swim Syt7 Syx16 Trpml Tsp42Ej Vps16A Vps39 wcy Wdr24 yki
